THAP3 (THAP domain containing 3)
Homo sapiens, ChEA3 tissue library, other lower GI

Content: genes co-expressed with the factor in samples of this tissue

Co-expressed genes (300):
RPS21, NBDY, AP2S1, COMMD6, NHP2, ATP6V1F, TMEM18, NME2, C12orf57, NDUFAF3, UQCRH, WDR83OS, MYG1, LSM7, TOMM7, POLR2F, GABARAP, ANAPC11, COPS9, UXT, MRPS11, NDUFS7, APRT, ELOF1, NDUFB2,
NDUFB8, NDUFA12, MRPL51, NDUFB7, MTX1, CIAO2B, RPS29, SNRPD2, TIMM13, UQCC2, SNRPD1, TMEM256, FAM32A, NDUFA11, ATOX1, TXN2, SCAND1, RPL18, NAA38, FIS1, PHPT1, UBXN1, USE1, CCDC124, PSMB3,
TOMM6, SNRPB2, MRPL53, OTUB1, COX8A, DGUOK, RPS13, MRPS21, TRMT112, TMEM258, UQCC3, NDUFB11, RNASEK, RPS15, TMEM11, ERCC1, TRAPPC1, ELOB, CUTA, COX6C, MRPL2, PARK7, UQCR11, NDUFAF2, TIMM8B,
PIN1, SELENOH, DPM3, TMSB4XP4, BAD, SNRPD3, NME1, FDX2, FAU, EIF3G, MRPL55, DCTN3, PNKD, SNU13, MRPL20, RPL23A, RPL36, PSMD9, LAMTOR4, CHID1, ATP5MF, EEF1D, POLR2L, FLYWCH2, PFDN5,
MRPL57, HAX1, MRPL24, COXFA4, NDUFA13, NDUFS8, MRPS12, LSM3, IDH3G, PSMB5, UBA52, PAM16, SPCS1, PIN4, RPL38, NUTF2, HCFC1R1, RPS10, LAMTOR1, DMAC1, MRPS24, ZNHIT1, COPS6, RPL26L1, NEDD8,
TOMM5, VPS28, RPS15A, NSMCE1, DPM2, RNF7, HIGD2A, ATP5PO, COPE, NDUFB9, BTF3, RWDD1, COMMD1, NTHL1, RBX1, NME3, PQBP1, SSR4, NDUFA6, RABGGTA, PSME1, PA2G4, SNRPB, RNASEH2C, NDUFV2,
LSM2, ARL2, ZNF593, CWC15, BANF1, KRTCAP2, RPP21, NDUFS3, NUBP2, ADRM1, STOML2, RNF181, RPS9, SNRPC, RPS5, NDUFB10, GET3, CCDC167, PSMB7, PTRH2, AC012314.1, AC012314.2, AC012314.3, AC012314.4, AC012314.5,
AC012314.6, POLR2I, MRPL27, RABAC1, BEX3, LAMTOR2, RPL19, ATP5MC1, RPS28, MRPL40, THAP7, PTRHD1, ATP5MG, CKLF, TMA16, RPL36AL, ATP5MJ, SUPT4H1, COX7B, NDUFS6, RPL29, RBM8A, PSMB1, UBL7, FMC1,
COX7C, SF3B6, MICOS13, SGF29, CBY1, SIVA1, TMEM219, MRPL48, POLR2G, MRPL43, TMEM9, PSMB6, MRPL14, NDUFS5, PEMT, MRPS16, POP7, TRAPPC4, COX4I1, BOLA2B, BCKDHA, ZMAT5, RP11-195F19.5, TIMM44, METTL1,
ATP5PF, NOSIP, TADA3, MRPL22, TRAPPC2L, MRPL34, PPIH, CCDC51, MLST8, CHCHD5, MPG, ATP5MC2, POP5, ROMO1, NDUFA2, NUDC, YIF1A, CSNK2B, COX7A2, HSD17B10, DNAJC4, UFC1, FSAF1, RPS17, MICOS10,
NUDT1, RANGRF, CTC-487M23.8, SPAG7, RPL37, DNAJC19, SSR2, RPS23, SMIM7, MYL6B, C11orf98, CHCHD1, TMED1, NTMT1, DBI, BUD31, ISOC2, TECR, COX6B1, EIF3K, PFDN2, CLTA, RPS14, CMSS1, IFT43,
SELENOW, IFITM2, BACC1, TIMM17B, EMC4, S100A13, NPRL2, NDUFB4, CNPY3, DDA1, RTL8A, RPS26, NDUFB6, UQCC5, RPL34, LMF1, OAZ2, RPS12, MAGOH, TRAPPC3, NUDT22, NABP2, BOLA3, MRPL52, OST4
